TCMDC-123723
Homo sapiens, DGIdb

Targets (8):
- MAPT (microtubule associated protein tau): DTC
- POLB (DNA polymerase beta): DTC
- POLK (DNA polymerase kappa): DTC
- RACGAP1 (Rac GTPase activating protein 1): DTC
- POLI (DNA polymerase iota): DTC
- FEN1 (flap structure-specific endonuclease 1): DTC
- GFER (growth factor, augmenter of liver regeneration): DTC
- GLS (glutaminase): DTC
